Compound: STRYCHNINE
Species: Homo sapiens
Database: DGIdb

Targets (12):
- CHRM3 (cholinergic receptor muscarinic 3): modulator; GuideToPharmacology
- CHRNA9 (cholinergic receptor nicotinic alpha 9 subunit): inhibitor; GuideToPharmacology
- TAS2R10 (taste 2 receptor member 10): agonist; GuideToPharmacology
- CHRNA10 (cholinergic receptor nicotinic alpha 10 subunit): inhibitor; GuideToPharmacology
- CHRM4 (cholinergic receptor muscarinic 4): modulator; GuideToPharmacology
- CHRM1 (cholinergic receptor muscarinic 1): modulator; GuideToPharmacology
- CHRM2 (cholinergic receptor muscarinic 2): modulator; GuideToPharmacology
- TAS2R46 (taste 2 receptor member 46): agonist; GuideToPharmacology
- GLRA2 (glycine receptor alpha 2): inhibitor; GuideToPharmacology
- GLRA1 (glycine receptor alpha 1): inhibitor; GuideToPharmacology
- CHRM5 (cholinergic receptor muscarinic 5): modulator; GuideToPharmacology
- GLRA3 (glycine receptor alpha 3): inhibitor; GuideToPharmacology
